# cell cycle G2/M phase transition

Organism: Bos taurus
Source: Gene Ontology annotations
Aspect: biological process
Evidence codes: IEA electronic annotation

The cell cycle process by which a cell in G2 phase commits to M phase.

Genes annotated directly (2):
- AKAP8L (A-kinase anchoring protein 8 like): involved in, IEA
- AURKB (aurora kinase B): involved in, IEA

Further genes annotated to more specific terms (27):
ARPP19, BIRC5, BRSK2, CCNA2, CDC25A, CDC25C, CDK1, CDK10, CDK2, CDK4, CDK6, CHEK2, ENSA, FBXL15, FBXL7, FOXM1, G3MX00, KDM8, LATS1, MASTL, NDC80, NEK2, NES, PLK1, TPD52L1,
UBE2A, USH1C

Identifier: GO:0044839
Parent terms: is a cell cycle phase transition
Child terms with annotated genes: G2/M transition of mitotic cell cycle (26); G2/MI transition of meiotic cell cycle (1)
